adenine phosphoribosyltransferase activity
Candida albicans SC5314, Gene Ontology annotations

Catalysis of the reaction: AMP + diphosphate = adenine + 5-phospho-alpha-D-ribose 1-diphosphate.

Identifier: GO:0003999
Parent terms: is a purine phosphoribosyltransferase activity
Aspect: molecular function
Evidence codes: IBA biological aspect of ancestor

Genes annotated directly (1):
- APT1 (adenine phosphoribosyltransferase): enables, IBA
